# Episodic metabolic acidosis

Organism: Homo sapiens
Source: Human Phenotype Ontology gene annotations

Repeated transient episodes of metabolic acidosis, that is, of the buildup of acid or depletion of base due to accumulation of metabolic acids.

Genes with this phenotype in their diseases (5):
- MMUT (methylmalonyl-CoA mutase): methylmalonic aciduria due to methylmalonyl-CoA mutase deficiency (OMIM:251000, 1/1)
- CTNS (cystinosin, lysosomal cystine transporter): nephropathic cystinosis (OMIM:219800)
- ACADS (acyl-CoA dehydrogenase short chain): short chain acyl-CoA dehydrogenase deficiency (OMIM:201470)
- MCCC1 (methylcrotonyl-CoA carboxylase subunit 1): 3-methylcrotonyl-CoA carboxylase 1 deficiency (OMIM:210200)
- NFU1 (NFU1 iron-sulfur cluster scaffold): multiple mitochondrial dysfunctions syndrome 1 (OMIM:605711, 1/1)

Identifier: HP:0004911
Synonyms: Recurrent episodes of acidosis
Parent terms: is a Metabolic acidosis
